MRPL45 (Homo sapiens): relations recorded in MSigDB transcription factor motif sets

MRPL45 has its expression controlled by AHR; HSF1; MTF1; NRF1.